# cardia cancer

Organism: Homo sapiens
Source: Harmonizome dataset DISEASES Text-mining Gene-Disease Association Evidence Scores
Set type: disease
Association: gene-disease associations from automated text-mining of biomedical literature
Measurement: association by text-mining

Genes (26):
MYT1, MYT1L, PHF20, DYNC1I2, NOCT, GART, ANKRD11, ADIPOR2, ADIPOR1, XRCC3, HLA-DQB1, ABO, CTSC, WRN, TP53, GSTT4, GSTT1, GHRL, GSTP1, TYMS, NPY, KRT20, GSTM1, IL1RN, IL1B,
KRT7
